Disease: Cocaine withdrawal
Species: Homo sapiens
Database: DisGeNET, all sources
UMLS: C0009178
Class: Mental or Behavioral Dysfunction

Score 0.3 or more (3):
- AVP (arginine vasopressin)
- HSP90AA1 (heat shock protein 90 alpha family class A member 1)
- C20orf181 (chromosome 20 putative open reading frame 181)

Score below 0.1, mostly text-mined (10):
- BDNF (brain derived neurotrophic factor)
- DAPK3 (death associated protein kinase 3)
- FKBP5 (FKBP prolyl isomerase 5)
- MBD2 (methyl-CpG binding domain protein 2)
- GPHN (gephyrin)
- KDM6B (lysine demethylase 6B)
- BRD1 (bromodomain containing 1)
- TET1 (tet methylcytosine dioxygenase 1)
- ZGPAT (zinc finger CCCH-type and G-patch domain containing)
- TET3 (tet methylcytosine dioxygenase 3)
